ULIT_138, allen brain
Homo sapiens, Human Reference Atlas ASCT+B tables

Located in: cerebral cortex
Organ: allen brain
References: Siletti, Kimberly et al. 2022. "Transcriptomic diversity of cell types across the adult human brain." bioRxiv. https://doi.org/10.1101/2022.10.12.511898; https://doi.org/10.1101/2022.10.12.511898

Gene markers (3):
LINC02306, RP11-320L2.1, RP11-404H1.1
